Organism: Macaca mulatta
Source: Gene Ontology annotations
Aspect: biological process
Evidence codes: IBA biological aspect of ancestor; IEA electronic annotation

Genes annotated directly (1):
- DAAM2 (dishevelled associated activator of morphogenesis 2): involved in, IEA; IBA

Genes annotated directly: involved in, IEA (4):
NOTCH1, HES5, HES1, TMEM98

GO term: negative regulation of oligodendrocyte differentiation
Any process that stops, prevents, or reduces the frequency, rate or extent of oligodendrocyte differentiation.
Identifier: GO:0048715
Synonyms: down regulation of oligodendrocyte differentiation; down-regulation of oligodendrocyte differentiation; downregulation of oligodendrocyte differentiation
Parent terms: is a negative regulation of glial cell differentiation; is a regulation of oligodendrocyte differentiation
Regulates: negatively regulates oligodendrocyte differentiation
